Organism: Caenorhabditis elegans
Source: Alliance of Genome Resources disease annotations
Evidence codes: IEA electronic annotation

Associated genes (2):
- acs-11 (fatty Acid CoA Synthetase family): implicated via orthology, IEA based on ACSF3 (Hsa)
- acs-21 (fatty Acid CoA Synthetase family): implicated via orthology, IEA based on ACSF3 (Hsa)

Disease: combined malonic and methylmalonic acidemia
An organic acidemia characterized by elevated levels of methylmalonic acid and malonic acid in body fluids typically resulting in developmental delay and failure to thrive in children and neurological symptoms in adults that has material basis in homozygous or compound heterozygous mutation in ACSF3 on 16q24.3.
Identifier: DOID:0111263
Synonyms: ACSF3-related disorder; CMAMMA; combined malonic and methylmalonic aciduria
Parent terms: is a autosomal recessive disease; is a organic acidemia
